# TRPM1

Organism: Homo sapiens
Source: miEAA, miRTarBase mature

microRNAs (7):
hsa-miR-26b-5p, hsa-miR-4252, hsa-miR-4438, hsa-miR-619-5p, hsa-miR-6807-5p, hsa-miR-6889-3p, hsa-miR-7151-3p
